Organism: Homo sapiens
Source: Harmonizome dataset GeneSigDB Published Gene Signatures
Set type: PubMedID
Association: gene-PubMedID associations by PubMedID of publication reporting gene signature
Measurement: association by data aggregation

Genes (271):
ATP6V1B2, NEU1, MALAT1, PTCH1, PLA2G4A, CDK19, GIN1, ZNF362, PCMTD1, KEAP1, SLC17A5, GOLPH3L, MIGA1, IMPACT, TRIM68, MACROH2A1, PLEKHA1, DIXDC1, NR3C1, TBL1X, PLAGL1, GNPDA1, HDAC5, SYNRG, ANKS1A,
ZBTB41, POMZP3, ERLIN2, ARPP19, KLHL27, CSTB, PSMD5, STX12, ASAH1, OCRL, ATPAF1, KLHL12, APPBP2, PPP1R12A, TPD52, MSANTD4, RCOR3, CCNYL1, MFAP3, GCNT2, DHX35, RAP2C, CHMP2B, NAPEPLD, RASA2,
BCAP29, PPP2R1B, RBFOX2, NME6, NEURL1B, KLHL28, MED8, DCP2, ENOX2, COX15, SENP2, MAT2B, GPR107, BTN3A3, MOSPD2, CACNA2D1, NUP43, IGSF3, MTMR9, LANCL1, BTN3A1, WIPI2, SLC16A14, EFCAB14, CELF1,
AGA, KIAA1143, TNRC6B, KCTD2, PLAGL2, ACOT13, CETN2, LRRC40, F11R, MDM2, DNAAF9, ARHGAP19, BBX, IFT43, FBXO33, MBD6, PPP1R2, NLRX1, FBXO28, FAM13A, NDUFA7, INSIG1, TGFBR3, TCAF1, CDH1,
MICA, NME1-NME2, KPNA5, CDKN1B, ARHGAP1, ANAPC16, ITGBL1, LMLN, VAPB, CUX1, PAFAH1B2, SEC23B, EIF4EBP2, TCEAL4, TSC1, ATP10D, LIN28B, SCD, CCDC167, MMUT, RRAGD, DTNA, MBLAC2, CMTM4, TTPAL,
CEP63, TMTC4, AJUBA, DENND1B, GSK3B, TBCEL, PSAP, DCTN5, SAMTOR, ANKFY1, TGOLN2, HCFC1R1, RALA, PREPL, TRIM44, U2SURP, RMND5A, KIF21A, RFX5, DNAJB4, RBMS1, CPT2, KIF3B, SLC39A11, CREBRF,
FIGN, KANSL3, CDS2, MICB, ZDHHC4, CMTM3, MIDEAS, EIF2AK1, PPM1E, VPS33A, FBXL20, PNPO, LONRF1, RAB22A, ATG10, DAG1, RNF141, E2F5, DNMT3B, PIGV, PEG10, PCTP, GSTZ1, NECAP1, DPH6,
WDR11, KLHL15, HMGCR, ADAM17, ZFYVE26, BBIP1, LARS2, CEP44, ZNF462, GBA1, LRCH3, KPNA6, DSTYK, DCAF16, PGAP4, FAM114A2, NUFIP2, MBTPS2, VPS13B, DNAJC19, AREL1, TMEM245, PDCD4, UNKL, SREK1,
ABHD18, LZTFL1, SCML2, ERG28, ADD3, DSC2, RUBCN, M6PR, SLC7A11, SLC25A15, SUN3, FBXW7, DHFR2, NRAS, NHLRC3, DENND6A, TDG, FZD6, ID2, COIL, UBN2, C2orf68, ABI2, GM2A, FAM222B,
TMF1, MYLIP, IDE, PPL, CDC45, KCTD20, MECP2, ZNF717, PRELID3B, HMGCL, PPCDC, VEGFC, STK40, G2E3, H2AZ2, ZNF827, MAPRE2, CLOCK, BCHE, SUMF1, ARL8B, BTN3A2, SKP1, PRXL2A, NFATC2,
PSPC1, LINC00467, MAP2, CHIC1, HDHD2, PIGP, GABARAPL3, BEX1, LEPROTL1, KLHDC3, ACBD5, VTI1B, PTPN4, DNAL1, BNIP2, FAM234B, ANKRA2, CNRIP1, NFS1, TMEM106B, TIMP2

Set: 18440302-SuppTable1
Study: PMID:18440302
Link: http://genesigdb.org/genesigdb/signaturedetail.jsp?signatureId=18440302-SuppTable1
